Ehlers-Danlos syndrome
Homo sapiens, Enrichr library Rare Diseases GeneRIF Gene Lists

Set type: genes associated with a disease
Resource: https://www.ncbi.nlm.nih.gov/gene/about-generif

Genes (65):
ACTA2, ADAM12, ADAMTS14, ADAMTS2, ADAMTS3, ADAMTS4, ADAMTS5, ADAMTSL2, ADGRG1, ATP7A, B3GALT6, B4GALT7, BGN, C1R, C1S, CHST14, COL1A1, COL1A2, COL3A1, COL4A5, COL5A1, COL5A2, COL5A3, COL6A5, COL7A1,
COL8A2, CYP21A2, DCN, DSE, ERCC2, FBN1, FKBP14, FLNA, FN1, GSTM1, GSTP1, GSTT1, IGFBP1, ILK, LOX, LZTS1, MSTN, MTHFR, PLOD1, PLOD2, PRDM5, RIN2, RLN1, RLN2, SHANK2,
SLC39A13, SMAD2, SNAI1, TAB2, TGFB2, TGFBR1, TGFBR2, TIMP2, TNC, TNXB, TP53, TTN, VTN, XRCC1, ZNF469
